Organism: Mus musculus
Source: MSigDB 2026.2.Mm, Mammalian Phenotype Ontology

Members (25):
- Alx1 (ALX homeobox 1)
- Arid5b (AT-rich interaction domain 5B)
- Brd4 (bromodomain containing 4)
- Col2a1 (collagen, type II, alpha 1)
- Crebbp (CREB binding protein)
- Crkl (Crk like proto-oncogene, adaptor protein)
- Dlg1 (discs large MAGUK scaffold protein 1)
- Dlx5 (distal-less homeobox 5)
- Fgf9 (fibroblast growth factor 9)
- Gas1 (growth arrest specific 1)
- Hras (Hras proto-oncogene, GTPase)
- Ift140 (intraflagellar transport 140)
- Memo1 (mediator of cell motility 1)
- Phex (phosphate regulating endopeptidase homolog, X-linked)
- Prickle1 (prickle planar cell polarity protein 1)
- Rogdi (rogdi homolog)
- Satb2 (special AT-rich sequence binding protein 2)
- Schip1 (schwannomin interacting protein 1)
- Sp8 (trans-acting transcription factor 8)
- Tcof1 (treacle ribosome biogenesis factor 1)
- Tiparp (TCDD-inducible poly(ADP-ribose) polymerase)
- Wdr19 (WD repeat domain 19)
- Zeb1 (zinc finger E-box binding homeobox 1)
- Zic3 (zinc finger protein of the cerebellum 3)
- Zic5 (zinc finger protein of the cerebellum 5)

Gene list: MP_SMALL_PREMAXILLA
reduced size of the anterior and interior portion of the maxilla
Exact source: MP:0004870
